# Monocyte, Undefined, Lymphoma

Organism: Homo sapiens
Source: CellMarker 2.0
Tissue: Undefined
Condition: Lymphoma

Marker genes (1):
- CD14 (CD14 molecule): experiment (PMID 34376672)

Cell Ontology: CL:0000576
Papers: Chronological genome and single-cell transcriptome integration characterizes the evolutionary process of adult T cell leukemia-lymphoma. Nature communications 2021 (PMID 34376672)
